Organism: Homo sapiens
Source: Harmonizome dataset GO Biological Process Annotations 2025
Set type: biological process
Association: gene-biological process associations from curated gene annotations
Measurement: association by literature curation

Genes (422):
ABL1, ACER2, ADPRS, AIM2, ALKBH1, ALKBH3, ALKBH7, ALKBH8, ANKLE1, APBB1, APEX1, APLF, ARTN, ASF1A, ASH2L, ATAD3A, ATM, ATRIP, BABAM1, BABAM2, BAK1, BARD1, BATF, BAX, BAZ1B,
BBC3, BCL2, BCL2A1, BCL2L1, BCL2L10, BCL2L11, BCL2L2, BCL3, BCL6, BCLAF1, BID, BLM, BOD1L1, BOK, BRAT1, BRCA1, BRCC3, BRD4, BRIP1, BRSK1, BTG2, CASP2, CASP9, CBX1, CBX3,
CBX5, CCDC13, CCND1, CCNK, CDK1, CDK2, CDK3, CDKN2AIP, CDPF1, CENPS-CORT, CEP63, CGAS, CHCHD6, CHD1L, CHEK1, CHEK2, CHRNA4, CIB1, CIDEB, CIP2A, CNRIP1, CRADD, CRY1, CSNK1E, CSNK2A2,
CTLA4, CUL4A, CUL4B, DCPH1, DCUN1D5, DDB1, DDB2, DDIT3, DDX11, DELE1, DGCR8, DOT1L, DTL, DTX3L, DYRK2, E2F1, EID3, ENDOG, ENDOV, EP400, EPHA2, ERCC1, ERCC3, ERCC4, ERCC6,
ERCC6L, ERCC8, ETAA1, EXO1, FAAP20, FAM111A, FAN1, FANCA, FANCC, FANCF, FANCG, FANCL, FBH1, FBXO31, FBXO45, FBXO5, FBXO6, FBXW7, FEN1, FLYWCH1, FMN2, FMR1, FNIP2, FOXO1, FOXP1,
GADD45A, GDNF, GFI1, GNB1L, GNL1, GRB2, GTF2H1, GTF2H3, GTF2H4, H2AX, HDAC3, HDGFL2, HELB, HERC2, HIC1, HINFP, HLTF, HMCES, HROB, HTRA2, HUS1, IER3, IKBKE, IKBKG, ING3,
INIP, INO80, INTS3, IRF3, IRF7, KAT5, KDM1A, KIN, KMT5B, KMT5C, LDLR, LRIF1, LRIG1, LYN, MACROD1, MACROD2, MACROH2A1, MAD2L2, MAP2K6, MAPK12, MAPK14, MAPK15, MAPK3, MAPKAPK2, MAPT,
MASTL, MBD4, MCL1, MCM10, MCM7, MCM8, MCM9, MDC1, MEN1, METTL3, MGMT, MICA, MLST8, MNAT1, MNDA, MOAP1, MORC2, MRE11, MRNIP, MSH2, MSH3, MSH6, MSL2, MTOR, MTREX,
MUS81, MUTYH, MYC, NABP1, NABP2, NCOA6, NEDD4, NEK4, NFAT5, NFATC2, NIPBL, NKX3-1, NME3, NOP53, NPAS2, NPM1, NRBP1, NRBP2, NRDE2, NSMCE1, NSMCE3, NSMCE4A, NUDT1, NUPR2, OARD1,
OGG1, OTUB1, PARK7, PARP1, PARP2, PARP4, PAXX, PCLAF, PDS5A, PDS5B, PHF1, PIAS1, PIDD1, PKN1, PLK3, PLK5, PML, PNKP, POLA1, POLD1, POLE2, POLE3, POLG2, POLH, POLI,
POLK, POLR1A, PPP1CA, PPP1R15A, PPP4R3A, PPP4R3B, PPP4R3C, PRAP1, PRKCD, PRKDC, PRMT1, PROC, PSEN1, PSME4, PWWP3A, RAD17, RAD18, RAD50, RAD51, RAD51AP1, RAD51B, RAD51C, RAD51D, RAD54L, RAD9A,
RAD9B, RASSF1, RBBP5, RBBP6, RBBP8, RBM24, RBX1, RECQL, RECQL4, RECQL5, REXO2, REXO4, RFC2, RFC3, RFC4, RFC5, RFWD3, RMI2, RNF168, RNF169, RNF8, RPA3, RPA4, RPS3, RPTOR,
RRAD, RRM1, RRM2B, RTEL1, SAMHD1, SERPINA2, SETD7, SETX, SHLD1, SHLD2, SHLD3, SHPRH, SIRT1, SIRT4, SIRT7, SLF1, SLF2, SLFN11, SLX1A, SLX4, SMARCA5, SMARCAL1, SMC1A, SMC5, SMC6,
SMG1, SPDYA, SPIDR, SPINDOC, SPRTN, STK11, STK38, STXBP4, SUMO1, SUSD6, SUV39H1, TAF1, TAF9, TANK, TAOK1, TAOK2, TAOK3, TDP1, TFDP3, TICRR, TIGAR, TIMELESS, TLK2, TNFRSF1B, TOP2A,
TOP3A, TOP3B, TOPBP1, TOPORS, TP53, TP53BP1, TP63, TP73, TRAIP, TREX1, TRIM28, TRIP12, TRRAP, TTC5, TTF2, UACA, UBA1, UBA6, UBA7, UBE2A, UBE2B, UBE2E2, UBE2T, UBE2U, UBQLN4,
UBR5, UFL1, UHRF1, UIMC1, UPF1, USP21, USP28, USP3, USP32, USP45, USP47, USP51, UVRAG, VAV3, VCP, VCPIP1, VRK1, VRK2, VRK3, WAC, WDHD1, WDR48, WDR76, WNK1, WNK2,
WNK3, WNT1, WRN, XIAP, XPA, XPC, XRCC2, XRCC3, XRCC5, YAP1, YY1, ZBTB1, ZBTB38, ZBTB4, ZBTB40, ZC3H12A, ZDHHC16, ZNF385A, ZNF432, ZNF668, ZNF83, ZRANB3

Gene set: DNA damage response
Link: http://amigo.geneontology.org/amigo/term/GO:0006974
